Relations of Homo sapiens GGA3 in MSigDB transcription factor motif sets, through Pathway Commons

GGA3 has its expression controlled by ATP12A; SP1.